cell migration involved in coronary angiogenesis
Rattus norvegicus, Gene Ontology annotations

The orderly movement of a cell from one site to another that will contribute to the formation of new blood vessels in the heart from pre-existing blood vessels.

Identifier: GO:0060981
Parent terms: is a cell migration involved in heart development; part of angiogenesis involved in coronary vascular morphogenesis
Aspect: biological process
Evidence codes: ISO sequence orthology; ISS sequence or structural similarity

Genes annotated directly (1):
- Pdgfrb (platelet derived growth factor receptor beta): involved in, ISS; ISO
